# cyclin-dependent protein serine/threonine kinase activator activity

Organism: Nakaseomyces glabratus CBS 138
Source: Gene Ontology annotations
Aspect: molecular function
Evidence codes: IEA electronic annotation

Binds to and increases the activity of a cyclin-dependent protein serine/threonine kinase.

Genes annotated directly: enables, IEA (5):
- CAGL0K05115g
- CAGL0D02992g
- CAGL0D04620g
- CAGL0C00495g
- CAGL0K06369g

Identifier: GO:0061575
Parent terms: is a cyclin-dependent protein serine/threonine kinase regulator activity; is a protein serine/threonine kinase activator activity
